chromosome 17q12 deletion syndrome
Xenopus tropicalis, Alliance of Genome Resources disease annotations

A chromosomal deletion syndrome that has material basis in a chromosome 17q12 deletion and that is characterized by renal cystic disease, maturity onset diabetes of the young type 5, cognitive impairment, developmental delay (particularly of speech), autistic traits and autism spectrum disorder.

Identifier: DOID:0060404
Synonyms: 17q12 microdeletion syndrome
Parent terms: is a autosomal dominant disease; is a chromosomal deletion syndrome
Evidence codes: IEA electronic annotation

Associated genes (6):
- acaca (acetyl-CoA carboxylase alpha): implicated via orthology, IEA based on Acc (Dme)
- dusp14 (dual specificity phosphatase 14): implicated via orthology, IEA based on CG15528 (Dme)
- dusp18 (dual specificity phosphatase 18): implicated via orthology, IEA based on CG15528 (Dme)
- aatf (apoptosis antagonizing transcription factor): implicated via orthology, IEA based on Aatf (Dme)
- acacb (acetyl-CoA carboxylase beta): implicated via orthology, IEA based on Acc (Dme)
- dusp28 (dual specificity phosphatase 28): implicated via orthology, IEA based on CG15528 (Dme)
